microRNA set: positive regulation of macrophage cytokine production (GO:0060907)
Species: Mus musculus
Database: miEAA, GO Annotations indirect mature

microRNAs (66):
mmu-miR-758-3p mmu-miR-216b-5p mmu-miR-29b-3p mmu-miR-22-3p mmu-miR-342-3p mmu-miR-31-5p mmu-miR-466f-3p mmu-miR-489-3p mmu-miR-26a-5p mmu-miR-466c-3p mmu-miR-7b-5p mmu-miR-150-5p mmu-miR-1199-5p mmu-miR-5135 mmu-miR-34a-5p mmu-miR-3095-5p mmu-miR-182-5p mmu-miR-204-5p mmu-miR-466b-3p mmu-miR-27a-3p mmu-miR-146a-5p mmu-miR-714 mmu-miR-344f-5p mmu-miR-1b-5p mmu-miR-146b-5p
mmu-miR-466o-3p mmu-miR-1192 mmu-miR-425-5p mmu-miR-195a-5p mmu-miR-433-3p mmu-miR-495-3p mmu-miR-9-5p mmu-miR-3065-5p mmu-miR-1896 mmu-miR-29a-3p mmu-miR-694 mmu-miR-877-5p mmu-miR-124-3p mmu-miR-149-5p mmu-miR-125a-5p mmu-miR-129-5p mmu-miR-3097-5p mmu-miR-455-3p mmu-miR-223-3p mmu-miR-499-5p mmu-miR-466m-3p mmu-miR-199a-5p mmu-miR-1195 mmu-miR-129-2-3p mmu-miR-465b-5p
mmu-miR-200a-3p mmu-miR-203-3p mmu-miR-465a-5p mmu-miR-465c-5p mmu-miR-129-1-3p mmu-miR-181a-5p mmu-miR-208a-5p mmu-miR-466p-3p mmu-let-7e-5p mmu-miR-3064-5p mmu-miR-217-5p mmu-miR-182-3p mmu-miR-3085-3p mmu-miR-201-5p mmu-miR-138-5p mmu-miR-3089-5p
